# NFAT5 (nuclear factor of activated T cells 5)

Organism: Homo sapiens
Source: ChEA3 tissue library, endocrine glands
Content: genes co-expressed with the factor in samples of this tissue

Co-expressed genes (300):
SON, ZBTB40, ASH1L, DIP2B, CHD2, TET2, ATP8A2P2, SMG1, ZBED6, UBR4, SCAF8, TSC1, TRPM7, MYSM1, KANSL1, ATP13A3, GATAD2B, CREBRF, PUM1, TET3, KDM6A, USP32, KLHL24, RP11-767N6.2, RBM15,
DDX6, MFAP3, EP300, IQUB, POU2F1, ZNF292, MARK2P8, TNKS2, ZNF207, AC004945.1, LATS2, FHIP1A, CCNT2, ATF7IP, ERBIN, RBM19, ZNF654, ADAM20, UBXN7, KLHL11, HECTD2, RIC1, WDR26, LRRC37A15P, ATG14,
FBXW7, KMT2A, RP11-393I2.2, JMJD1C, ZFYVE26, MXD1, NOTCH2NLA, ZNF782, OMG, SPAG9, RLF, AC006355.3, CCNT1, GPR79P, ZC3H11A, SBNO1, RP11-397P13.6, DYRK1A, PPP6R3, REST, SKIL, RP11-474L11.5, CLTC, IGF2R, RC3H1,
SRP72P2, RP11-737O24.3, RPL12P24, ADNP2, BRWD3, RP11-456P18.2, RP11-18B3.3, TCF24, MORC3, POU5F1P4, GPBP1L1, RASAL2, ZMYM4, ADAM21, TEAD1, ZFAT, GCNT7, PEAK1, ASXL2, NUTM2B, CCDC186, CBX5P1, TMBIM6, AGFG1, MED13,
EPC1, CELF1, LCORL, RNF185, SMG1P3, SLC12A6, RAPGEF6, NPM1P26, TULP4, CHIC1, RB1CC1, SYNJ1, KIDINS220, MTCYBP32, EPG5, EAF1, RP11-18B3.2, INO80D, SMG1P1, TEX10, UAP1L1, SNAPC1, NF1, MED13L, AC007279.2,
FAM53C, SIRT1, FNIP1, RP11-392O18.2, MAP3K19, SP4, PHF20L1, RP11-635N19.2, TLK2, AP5Z1, CTD-2540L5.9, SWT1, HIVEP2, PIK3C2A, RC3H2, OGA, LRRC37B, LGALS8, RAB3GAP2, CAMSAP2, RP11-420A21.1, KDM5C, NBPF19, ANKRD17, RP11-201O14.1,
SPATA25, TNKS, GJA9, LPIN2, AFF4, UBR5, GEM, RELT, RP11-157K17.5, UHRF2, WDFY3, LHX4, AC092881.1, INO80, ARIH1, UBE3A, DLX2, ATOSA, NBPF10, ZNF460, TATDN1P1, CEP162, RBM33, ARL5B, GAPVD1,
PHF8, RP11-536L3.4, BRAF, MTMR3, RP11-63K6.1, ZSWIM6, ELL, TPTE2, AC006539.3, NEMP1, PSMA2P1, FLCN, HEXB, RNF169, WASHC4, RP11-45M22.4, HELZ, ERCC6L2, NUFIP2, ZNF35, TRAPPC8, BACH1, FBXO28, TYRO3P, SNX8,
CCDC83, MTND5P26, APOBEC4, MAFG, SMCR8, SACK1G, AFTPH, ZNF441, SMG1P2, CCDC17, RNF114, ZKSCAN8, OVGP1, LEMD3, AMOTL2, ARFGEF2, MED1, VPS41, USP9X, AP004290.1, ARHGAP5, NBPF14, REC114, ARHGAP12, LPP,
RP11-173A8.2, KMT2C, FER, NIPBL, RGPD5, CBL, TMPPE, SAMD8, CTNS, ATP6V1C1, XKR6, PWWP2A, SLC68A2P, MOB1A, SCYL2, RP11-46A10.8, PHB1P12, REV3L, SERTAD4BP, DHX8, ANKHD1, PREPL, HCFC2, MEX3C, LARP1B,
UVRAG, GOLGA4, TFPI, KYAT1, TUT7, IQCJ, RBM27, ZNF805, KPNA4, SLC25A39P1, SRFBP1, ATXN1L, USP24, HMGB1P14, MTND4P32, AGO2, BEND3P3, RP11-210K20.6, TSC22D2, CCDC93, TRAPPC10, CRY1, LIN54, AP004289.1, ZFYVE1,
PPP1R15A, VPS13B, ZSWIM8, UTP20, PPP3CC, ZNF442, KRT18P4, AC002400.1, OGFOD1P1, ZNF800, ZSCAN20, LZTFL1, AP000350.6, FREY1, ZNF670, PDPK1, UBE4A, SEC61A2, HMGB1P7, TP53INP1, RP1-37M3.8, ATP6V0D1, ATE1, CEP350, RP3-522J7.5
